Organism: Xenopus tropicalis
Source: Gene Ontology annotations
Aspect: molecular function
Evidence codes: IBA biological aspect of ancestor; IEA electronic annotation

Genes annotated directly (2):
- LOC100494164: enables, IEA; IBA
- phpt1: enables, IEA; IBA

GO term: protein histidine phosphatase activity
Catalysis of the reaction: protein histidine phosphate + H2O = protein histidine + phosphate.
Identifier: GO:0101006
Parent terms: is a phosphoprotein phosphatase activity; is a hydrolase activity, acting on phosphorus-nitrogen bonds
